CYLC2 (Homo sapiens): relations recorded in MSigDB transcription factor motif sets

CYLC2 has its expression controlled by ATF3; MEF2A.